histone acetyltransferase complex (GO:0000123)
Drosophila melanogaster, FlyEnrichr library GO Cellular Component 2018

Set type: genes annotated to a Gene Ontology cellular component

Genes (26):
Ada3, CG10931, CG1894, CG8677, chm, d4, dom, E(Pc), e(y)3, Elp2, Elp4, enok, Gas41, Ing3, mof, MRG15, msl-3, nej, Nipped-A, rept, Sbf, Spt3, Taf10, Tip60, trx,
tth
